Set: PMC4498179-srep11671-s1.pdf-246-SOX7 SOX7
Species: Homo sapiens
Database: Enrichr library Rummagene transcription factors
Study: PMC4498179
Set type: gene sets mined from supplementary tables of open-access papers
Resource: https://rummagene.com/

Genes (57):
- TNFRSF10A (TNF receptor superfamily member 10a)
- UTRN (utrophin)
- SIK2 (salt inducible kinase 2)
- RIN3 (Ras and Rab interactor 3)
- OPHN1 (oligophrenin 1)
- WFDC1 (WAP four-disulfide core domain 1)
- CAMK2N1 (calcium/calmodulin dependent protein kinase II inhibitor 1)
- HEYL (hes related family bHLH transcription factor with YRPW motif like)
- ADAMTS7 (ADAM metallopeptidase with thrombospondin type 1 motif 7)
- TNFRSF10C (TNF receptor superfamily member 10c)
- KIAA0040 (KIAA0040)
- ACACB (acetyl-CoA carboxylase beta)
- UPK3B (uroplakin 3B)
- FLI1 (Fli-1 proto-oncogene, ETS transcription factor)
- UACA (uveal autoantigen with coiled-coil domains and ankyrin repeats)
- IRAG1 (inositol 1,4,5-triphosphate receptor associated 1)
- MYL9 (myosin light chain 9)
- FBXL7 (F-box and leucine rich repeat protein 7)
- ZCCHC24 (zinc finger CCHC-type containing 24)
- WTIP (WT1 interacting protein)
- SYDE1 (synapse defective Rho GTPase activating protein 1)
- REEP5 (receptor accessory protein 5)
- TNFRSF10D (TNF receptor superfamily member 10d)
- VAT1 (vesicle amine transport 1)
- MSRB2 (methionine sulfoxide reductase B2)
- CA3 (carbonic anhydrase 3)
- SYNPO (synaptopodin)
- APLP2 (amyloid beta precursor like protein 2)
- CALCOCO2 (calcium binding and coiled-coil domain 2)
- ASAH1 (N-acylsphingosine amidohydrolase 1)
- GNA14 (G protein subunit alpha 14)
- CHRDL1 (chordin like 1)
- PDCD6IP (programmed cell death 6 interacting protein)
- RSU1 (Ras suppressor protein 1)
- EDN1 (endothelin 1)
- TNS1 (tensin 1)
- AQP1 (aquaporin 1 (Colton blood group))
- TMEM37 (transmembrane protein 37)
- PLEKHO2 (pleckstrin homology domain containing O2)
- SGCG (sarcoglycan gamma)
- PNPLA2 (patatin like domain 2, triacylglycerol lipase)
- LPCAT1 (lysophosphatidylcholine acyltransferase 1)
- TRPV2 (transient receptor potential cation channel subfamily V member 2)
- RND1 (Rho family GTPase 1)
- CAPN3 (calpain 3)
- FAM229B (family with sequence similarity 229 member B)
- GNG7 (G protein subunit gamma 7)
- AKAP12 (A-kinase anchoring protein 12)
- MAL (mal, T cell differentiation protein (MAL blood group))
- ANKRD1 (ankyrin repeat domain 1)
- FBP1 (fructose-bisphosphatase 1)
- MEIS1 (Meis homeobox 1)
- MYO5C (myosin VC)
- SELPLG (selectin P ligand)
- TNFRSF10B (TNF receptor superfamily member 10b)
- DUSP6 (dual specificity phosphatase 6)
- TTC28 (tetratricopeptide repeat domain 28)
